Relations of Homo sapiens ALDH3B2 in curated interaction databases, through Pathway Commons

ALDH3B2 interacts with ALDH3B1 (IntAct/BioGRID) [PMID 26186194, 28514442, 33961781]; CCT2 (BioGRID) [PMID 33961781]; CLGN (BioGRID) [PMID 26186194]; CLN6 (BioGRID) [PMID 33961781]; COX16 (BioGRID) [PMID 26186194]; FAS (BioGRID) [PMID 33961781]; GALT (BioGRID) [PMID 33961781]; HNRNPL (BioGRID) [PMID 28611215]; HSPA5 (BioGRID) [PMID 33961781]; HSPA8 (BioGRID) [PMID 33961781]; KCMF1 (BioGRID) [PMID 33961781]; NFXL1 (BioGRID) [PMID 33961781]; NUBPL (BioGRID) [PMID 33961781]; OBSL1 (BioGRID) [PMID 26186194]; PNKD (BioGRID) [PMID 33961781]; PYCR3 (BioGRID) [PMID 33961781]; SFXN2 (BioGRID) [PMID 33961781]; SFXN3 (BioGRID) [PMID 33961781]; SLC18A1 (BioGRID) [PMID 26186194]; SLC25A13 (BioGRID) [PMID 33961781]; SLC38A10 (BioGRID) [PMID 33961781]; TIMM17A (BioGRID) [PMID 33961781]; TUBA1A (BioGRID) [PMID 33961781]; ZMYM2 (BioGRID) [PMID 26186194].